Disease: Jacobsen Syndrome
Species: Rattus norvegicus
Database: Rat Genome Database disease ontology annotations
Description: A chromosomal deletion syndrome that is characterized by growth retardation, psychomotor retardation, distinctive facial features, skeletal abnormalities, and isoimmune thrombocytopenia that has material basis in deletion of terminal chromosome 11q.
Identifier: DOID:0111723
Synonyms: 11q23 deletion disorder; 11q deletion disorder; 11q deletion syndrome; 11q terminal deletion disorder; chromosome 11q deletion syndrome; Jacobsen distal 11q deletion syndrome
Parent terms: is a chromosomal deletion syndrome; is a thrombocytopenia
Evidence codes: ISO sequence orthology

Genes annotated directly (1):
- Fli1 (Fli-1 proto-oncogene, ETS transcription factor): ISO from ClinVar PMID:25741868
